microRNA set: DNAJC25
Species: Homo sapiens
Database: miEAA, miRTarBase mature

microRNAs (1):
- hsa-miR-124-3p
